Organism: Homo sapiens
Source: Harmonizome dataset DISEASES Text-mining Gene-Disease Association Evidence Scores
Set type: disease
Association: gene-disease associations from automated text-mining of biomedical literature
Measurement: association by text-mining

Genes (16):
- SLC2A6 (solute carrier family 2 member 6)
- DNMT3L (DNA methyltransferase 3 like)
- PNMA2 (PNMA family member 2)
- DNMT3A (DNA methyltransferase 3 alpha)
- GSTM2 (glutathione S-transferase mu 2)
- ALPG (alkaline phosphatase, germ cell)
- ALPP (alkaline phosphatase, placental)
- ALPL (alkaline phosphatase, biomineralization associated)
- SLC2A2 (solute carrier family 2 member 2)
- HPGDS (hematopoietic prostaglandin D synthase)
- PTPRC (protein tyrosine phosphatase receptor type C)
- TJP1 (tight junction protein 1)
- DNMT3B (DNA methyltransferase 3 beta)
- ZNF135 (zinc finger protein 135)
- SLC2A1 (solute carrier family 2 member 1)
- GFAP (glial fibrillary acidic protein)

Set: testis seminoma
